PPIB (Homo sapiens): relations recorded in curated interaction databases

PPIB interacts with AAR2 (BioGRID) [PMID 28515276]; ACAA1 (BioGRID) [PMID 22939629]; ACE2 (BioGRID) [PMID 36057605]; AFAP1 (IntAct/BioGRID) [PMID 30021884]; AFAP1L1 (IntAct/BioGRID) [PMID 30021884]; AGPAT1 (BioGRID) [PMID 33961781]; AGR2 (BioGRID) [PMID 30575818, 31436131]; AKAP1 (BioGRID) [PMID 34079125]; ALDOC (BioGRID) [PMID 26344197]; ANLN (BioGRID) [PMID 31586073]; ANP32A (BioGRID) [PMID 24981860]; ANP32B (BioGRID) [PMID 24981860]; ANXA5 (BioGRID) [PMID 24981860]; APCDD1 (BioGRID) [PMID 28514442, 33961781]; APOB (BioGRID/HPRD) [PMID 12397072]; ARHGAP11B (IntAct/BioGRID) [PMID 32203420]; ARHGAP24 (IntAct/BioGRID) [PMID 32203420]; ARHGAP36 (BioGRID) [PMID 32203420]; ARHGAP39 (BioGRID) [PMID 32203420]; ARHGDIG (BioGRID) [PMID 26344197]; ARHGEF1 (BioGRID) [PMID 32203420]; ARHGEF16 (BioGRID) [PMID 32203420]; ARHGEF26 (BioGRID) [PMID 32203420]; ARHGEF4 (BioGRID) [PMID 32203420]; ASPSCR1 (IntAct/BioGRID) [PMID 30021884].
PPIB interacts with ATF2 (IntAct) [PMID 22304920]; ATG16L1 (BioGRID) [PMID 37689310]; ATP11C (BioGRID) [PMID 33961781]; ATP12A (IntAct/BioGRID) [PMID 21988832]; ATP5IF1 (BioGRID) [PMID 24981860]; BACE1 (IntAct) [PMID 20354142]; BANP (IntAct/BioGRID) [PMID 25416956]; BAP1 (BioGRID) [PMID 35446349]; BASP1 (BioGRID) [PMID 24981860]; BIRC3 (BioGRID) [PMID 30948266]; BMI1 (IntAct/BioGRID) [PMID 24457600, 34316702]; BRD3 (BioGRID) [PMID 28514442]; BTBD1 (BioGRID) [PMID 33961781]; CALM1 (BioGRID) [PMID 24981860]; CALM2 (BioGRID) [PMID 24981860]; CALM3 (BioGRID) [PMID 24981860]; CALR (IntAct/BioGRID) [PMID 24981860, 30021884]; CALR3 (BioGRID) [PMID 31056421, 34079125]; CALU (BioGRID) [PMID 34079125]; CAMLG (BioGRID) [PMID 7522304]; CANX (BioGRID) [PMID 24981860]; CBL (BioGRID) [PMID 36470425]; CCDC190 (IntAct/BioGRID) [PMID 30021884]; CCDC38 (IntAct/BioGRID) [PMID 30021884]; CCDC50 (IntAct/BioGRID) [PMID 30021884].
PPIB interacts with CCNF (BioGRID) [PMID 36114006]; CCR1 (BioGRID) [PMID 33961781]; CD274 (BioGRID) [PMID 32941674]; CDK14 (BioGRID) [PMID 17353931]; CDK2 (BioGRID) [PMID 21319273]; CDK2AP1 (BioGRID) [PMID 17353931]; CENPV (IntAct) [PMID 32814053]; CFAP97D1 (IntAct/BioGRID) [PMID 30021884]; CFTR (IntAct/BioGRID) [PMID 17110338, 31324722, 36012204]; CHAC2 (BioGRID) [PMID 33961781]; CHMP4B (BioGRID) [PMID 31586073]; CIART (BioGRID) [PMID 26186194, 28514442, 33961781]; CISD1 (BioGRID) [PMID 26344197]; CIT (BioGRID) [PMID 31586073]; CKB (BioGRID) [PMID 24981860]; COG2 (BioGRID) [PMID 33961781]; COL1A1 (IntAct) [PMID 26848503]; COMMD1 (BioGRID) [PMID 33961781]; COMP (IntAct) [PMID 23956175]; COTL1 (IntAct/BioGRID) [PMID 30021884]; CPSF3 (IntAct/BioGRID) [PMID 30021884]; CRYGN (BioGRID) [PMID 33961781]; CSNK2A2 (BioGRID) [PMID 35271311]; CUL7 (BioGRID) [PMID 24711643]; CYLD (BioGRID) [PMID 27591049].
PPIB interacts with DDIT3 (BioGRID) [PMID 24270407]; DDX17 (BioGRID) [PMID 28514442, 33961781]; DDX24 (BioGRID) [PMID 35864588]; DDX31 (BioGRID) [PMID 28514442, 33961781]; DDX39B (BioGRID) [PMID 24981860]; DDX3X (BioGRID) [PMID 34445801]; DHX9 (BioGRID) [PMID 22939629]; DNAH17 (BioGRID) [PMID 33961781]; DNAJB11 (BioGRID) [PMID 33957083]; DNAJB12 (BioGRID) [PMID 33957083]; DNAJB14 (BioGRID) [PMID 33957083]; DNAJB9 (BioGRID) [PMID 33957083]; DNAJC10 (BioGRID) [PMID 33957083]; DNAJC3 (BioGRID) [PMID 33957083]; DNAJC30 (BioGRID) [PMID 33957083]; DNM2 (IntAct/HPRD) [PMID 16169070]; DOCK8 (BioGRID) [PMID 32203420]; DPP4 (BioGRID) [PMID 34709727]; DTX3L (IntAct/BioGRID) [PMID 30021884]; DXO (BioGRID) [PMID 26186194, 28514442]; DYM (IntAct) [PMID 21280149]; EBF2 (BioGRID) [PMID 33961781]; ECHS1 (BioGRID) [PMID 26344197]; ECT2 (BioGRID) [PMID 31586073]; EDEM1 (BioGRID) [PMID 33671632].
PPIB interacts with EED (BioGRID) [PMID 24457600]; EFEMP1 (BioGRID) [PMID 27777122]; EFTUD2 (BioGRID) [PMID 28515276]; EGFR (BioGRID) [PMID 28065597]; EIF3F (BioGRID) [PMID 31527668]; EIF5A2 (BioGRID) [PMID 26344197]; EIF5AL1 (BioGRID) [PMID 26344197]; EIF6 (BioGRID) [PMID 26344197]; ELOA2 (BioGRID) [PMID 33961781]; EMC4 (BioGRID) [PMID 27342126]; ENO1 (BioGRID) [PMID 26344197]; ENO2 (BioGRID) [PMID 26344197]; ENO3 (BioGRID) [PMID 26344197]; ERGIC1 (BioGRID) [PMID 34079125]; ESR1 (BioGRID) [PMID 20348541]; ESR2 (BioGRID) [PMID 29509190]; EWSR1 (BioGRID) [PMID 24999758]; EZH2 (BioGRID) [PMID 36517590]; FAM86JP (IntAct/BioGRID) [PMID 30021884]; FANCD2 (BioGRID) [PMID 31180492]; FBXL19 (IntAct/BioGRID) [PMID 24981860]; FBXO6 (BioGRID) [PMID 22268729]; FKBP14 (BioGRID) [PMID 33961781]; FKBP1A (BioGRID) [PMID 26344197]; FKBP2 (BioGRID) [PMID 26344197].
PPIB interacts with FKBP3 (BioGRID) [PMID 24981860]; FKBP5 (BioGRID) [PMID 33961781]; FLNC (IntAct/BioGRID) [PMID 30021884]; FNDC5 (BioGRID) [PMID 33961781]; FOXO1 (BioGRID) [PMID 36964488]; FRMD1 (BioGRID) [PMID 28514442, 33961781]; FTSJ1 (IntAct) [PMID 17353931]; GABPB1 (IntAct) [PMID 32814053]; GAGE2D (BioGRID) [PMID 30021884]; GAGE2E (IntAct) [PMID 30021884]; GAGE8 (BioGRID) [PMID 30021884]; GALR3 (BioGRID) [PMID 33961781]; GAPDH (BioGRID) [PMID 22863883]; GEM (IntAct/BioGRID) [PMID 30021884]; GJB5 (BioGRID) [PMID 33961781]; GLP1R (BioGRID) [PMID 28597972]; GLRX (BioGRID) [PMID 33961781]; GNG8 (BioGRID) [PMID 33961781]; GOLGA8A (BioGRID) [PMID 33961781]; GORASP2 (BioGRID) [PMID 35831314]; GOT2 (BioGRID) [PMID 24981860]; GPAA1 (IntAct) [PMID 32814053]; GPATCH2L (IntAct) [PMID 32814053]; GPC1 (BioGRID) [PMID 27576135]; GPX4 (IntAct/BioGRID) [PMID 30021884].
PPIB interacts with H3-4 (BioGRID) [PMID 20850016]; HBM (BioGRID) [PMID 28514442, 33961781]; HBQ1 (BioGRID) [PMID 33961781]; HDAC6 (BioGRID) [PMID 35676659]; HECW2 (BioGRID) [PMID 24163370]; HEXIM1 (BioGRID) [PMID 29845934]; HINT1 (BioGRID) [PMID 26344197]; HINT2 (BioGRID) [PMID 33961781]; HIRA (IntAct/BioGRID) [PMID 30021884]; HLA-B (IntAct) [PMID 17353931]; HMGB2 (BioGRID) [PMID 24981860]; HMGN1 (BioGRID) [PMID 24981860]; HOXC4 (IntAct) [PMID 32814053]; HSD17B10 (BioGRID) [PMID 26344197]; HSP90B1 (IntAct/BioGRID) [PMID 22665516, 24981860]; HSPA13 (BioGRID) [PMID 33957083]; HSPA5 (BioGRID) [PMID 22939629, 33957083]; HSPA6 (IntAct/BioGRID) [PMID 32296183]; HSPA8 (BioGRID) [PMID 32687490]; HSPE1 (BioGRID) [PMID 24981860, 26344197]; HTN3 (BioGRID) [PMID 26544073]; ID2 (IntAct) [PMID 32814053]; IGFBP5 (BioGRID) [PMID 33961781]; IKBKE (IntAct) [PMID 17353931]; IRF3 (HPRD) [PMID 15764595].
PPIB interacts with IRF5 (IntAct/BioGRID) [PMID 30021884]; ISYNA1 (BioGRID) [PMID 26344197]; ITLN2 (BioGRID) [PMID 33961781]; ITPRID2 (BioGRID) [PMID 26186194, 28514442, 33961781]; JAK2 (BioGRID) [PMID 33961781]; JUN (IntAct) [PMID 25609649]; KCTD17 (IntAct) [PMID 32814053]; KICS2 (IntAct/BioGRID) [PMID 30021884]; KIF14 (BioGRID) [PMID 31586073]; KIF20A (BioGRID) [PMID 31586073]; KIF23 (BioGRID) [PMID 31586073]; KIF5B (IntAct/BioGRID) [PMID 30021884]; KIR2DS2 (BioGRID) [PMID 26186194, 28514442, 33961781]; KLF12 (IntAct) [PMID 32814053]; KLF15 (BioGRID) [PMID 33961781]; KRT28 (IntAct/BioGRID) [PMID 30021884]; L1TD1 (IntAct) [PMID 25702638]; LARP7 (BioGRID) [PMID 29845934]; LHX5 (IntAct) [PMID 32814053]; LRP2 (IntAct/BioGRID) [PMID 30021884]; LRRC59 (BioGRID) [PMID 34079125]; LRRC8E (BioGRID) [PMID 33961781]; LRRK2 (IntAct/BioGRID) [PMID 31046837]; LSM4 (BioGRID) [PMID 22939629]; MAGEB4 (BioGRID) [PMID 33961781].
PPIB interacts with MAGT1 (BioGRID) [PMID 22939629]; MAP3K7 (IntAct/BioGRID) [PMID 32707033]; MAPT (IntAct) [PMID 26269332, 32812023, 35063084]; MARCKS (BioGRID) [PMID 24981860]; MATN2 (BioGRID) [PMID 33961781]; MATN3 (IntAct) [PMID 23956175]; MCC (IntAct) [PMID 17353931]; MCM2 (BioGRID) [PMID 25963833]; MDM2 (BioGRID) [PMID 24583282, 29876924]; MEPCE (BioGRID) [PMID 29845934]; METTL14 (IntAct/BioGRID) [PMID 29507755]; MIF (BioGRID) [PMID 24981860]; MINDY4 (BioGRID) [PMID 29795372]; MKI67 (BioGRID) [PMID 26344197]; MOV10 (BioGRID) [PMID 22658674]; MRPL53 (BioGRID) [PMID 22939629]; MRRF (BioGRID) [PMID 22939629]; MSH2 (IntAct/BioGRID) [PMID 30021884]; MUC5AC (BioGRID) [PMID 27173435]; MYC (BioGRID) [PMID 29467282, 35013218]; MYCN (BioGRID) [PMID 35013218]; MYLK4 (IntAct/BioGRID) [PMID 32707033]; MYSM1 (BioGRID) [PMID 32466590]; NACA (BioGRID) [PMID 24981860]; NAP1L3 (IntAct/BioGRID) [PMID 30021884].
PPIB interacts with NCBP2 (IntAct) [PMID 32960270]; NEDD4 (IntAct/BioGRID) [PMID 24981860]; NGEF (BioGRID) [PMID 32203420]; NID2 (BioGRID) [PMID 33961781]; NLRP7 (BioGRID) [PMID 33838681]; NMUR2 (BioGRID) [PMID 28514442, 33961781]; NOC2L (IntAct/BioGRID) [PMID 30021884]; NOP56 (BioGRID) [PMID 34079125]; NPB (BioGRID) [PMID 28514442, 33961781]; NPLOC4 (BioGRID) [PMID 35831314]; NR2C2 (BioGRID) [PMID 30463901]; NTRK1 (BioGRID) [PMID 25921289]; NUAK1 (BioGRID) [PMID 17353931]; NUPR1 (BioGRID) [PMID 32780723]; NXT1 (BioGRID) [PMID 33961781]; OBP2A (IntAct/BioGRID) [PMID 30021884]; OBSL1 (BioGRID) [PMID 24711643]; OR13C3 (BioGRID) [PMID 33961781]; OR1C1 (IntAct/BioGRID) [PMID 30021884]; OS9 (BioGRID) [PMID 23097496]; P4HB (IntAct/BioGRID) [PMID 22939629, 26344197, 30021884]; PAK4 (IntAct) [PMID 29100370]; PARK7 (BioGRID) [PMID 24981860]; PCBP2 (BioGRID) [PMID 22939629]; PCK2 (BioGRID) [PMID 28514442, 33961781].
PPIB interacts with PCM1 (BioGRID) [PMID 21956701]; PCNA (BioGRID) [PMID 26344197]; PDIA3 (BioGRID) [PMID 22939629, 24981860]; PDIA4 (IntAct/BioGRID) [PMID 22665516, 24981860, 30021884, 34079125]; PDS5A (BioGRID) [PMID 31010829]; PEBP1 (BioGRID) [PMID 24981860]; PEX19 (IntAct/BioGRID) [PMID 25416956, 32296183]; PEX3 (BioGRID) [PMID 34079125]; PFKP (BioGRID) [PMID 22863883]; PFN1 (BioGRID) [PMID 24981860]; PGAM1 (BioGRID) [PMID 24981860]; PGK1 (BioGRID) [PMID 24981860]; PHF11 (BioGRID) [PMID 33961781]; PHOSPHO1 (IntAct/BioGRID) [PMID 28330616]; PIH1D1 (BioGRID) [PMID 28515276]; PINK1 (BioGRID) [PMID 31300519]; PINX1 (IntAct) [PMID 17353931]; PKN2 (IntAct/BioGRID) [PMID 30021884]; PLB1 (BioGRID) [PMID 28514442, 33961781]; PLD4 (BioGRID) [PMID 35007762]; PLOD2 (IntAct/BioGRID) [PMID 30021884]; PMEPA1 (IntAct/BioGRID) [PMID 30021884, 33961781]; PNKD (IntAct/BioGRID) [PMID 30021884]; PNPLA6 (IntAct/BioGRID) [PMID 30021884]; POU5F1 (BioGRID) [PMID 26687479].
PPIB interacts with PPCS (BioGRID) [PMID 33961781]; PPP2R2B (BioGRID) [PMID 33961781]; PPP5C (BioGRID) [PMID 22863883]; PRC1 (BioGRID) [PMID 31586073]; PRDX3 (BioGRID) [PMID 24981860]; PREX1 (IntAct/BioGRID) [PMID 32203420]; PRH1 (BioGRID) [PMID 32296183]; PRH2 (BioGRID) [PMID 32296183]; PRKCSH (IntAct/BioGRID) [PMID 24981860, 30021884]; PRKD2 (IntAct/BioGRID) [PMID 32707033]; PRKN (BioGRID) [PMID 35256949]; PRKX (BioGRID) [PMID 33961781]; PRL (BioGRID/HPRD) [PMID 10935542]; PRNP (BioGRID) [PMID 36543142]; PRPF8 (BioGRID) [PMID 28515276]; PRRC1 (BioGRID) [PMID 26344197]; PSMA4 (BioGRID) [PMID 26344197]; PTCH1 (BioGRID) [PMID 26885983]; PTMA (BioGRID) [PMID 24981860]; PTMS (BioGRID) [PMID 24981860]; PTPRN (IntAct/BioGRID) [PMID 27880917]; PTPRO (BioGRID) [PMID 27432908]; PXMP2 (BioGRID) [PMID 34079125]; RAB11FIP2 (IntAct/BioGRID) [PMID 30021884]; RAF1 (BioGRID) [PMID 36244648].
PPIB interacts with RANGAP1 (BioGRID) [PMID 22939629]; RBM39 (BioGRID) [PMID 28302793]; RBM8A (BioGRID) [PMID 24981860]; RBMS1 (BioGRID) [PMID 22939629]; RC3H1 (BioGRID) [PMID 26170170]; RET (BioGRID) [PMID 21956701]; RHBDD1 (BioGRID) [PMID 33961781]; RHOBTB1 (BioGRID) [PMID 28514442, 33961781]; RIBC1 (BioGRID) [PMID 33961781]; RMND1 (IntAct) [PMID 32814053]; RPN1 (BioGRID) [PMID 26344197]; RPRD1B (BioGRID) [PMID 24981860]; RRM1 (BioGRID) [PMID 22863883]; RSPO2 (IntAct/BioGRID) [PMID 30021884]; RUNX2 (BioGRID) [PMID 33961781]; S100A7 (BioGRID) [PMID 24981860]; SCAMP2 (BioGRID) [PMID 33961781]; SCO2 (BioGRID) [PMID 22939629]; SDHA (BioGRID) [PMID 26344197]; SEC61B (BioGRID) [PMID 34079125]; SERPINB6 (BioGRID) [PMID 35831314]; SERPINH1 (IntAct/BioGRID) [PMID 30021884]; SETX (IntAct/BioGRID) [PMID 30021884]; SFN (BioGRID) [PMID 17361185, 26344197]; SFXN4 (BioGRID) [PMID 33961781].
PPIB interacts with SGTA (IntAct/BioGRID) [PMID 25416956, 32296183]; SGTB (IntAct/BioGRID) [PMID 21516116, 32296183]; SHPRH (IntAct/BioGRID) [PMID 30021884]; SLC25A15 (BioGRID) [PMID 26186194, 28514442, 33961781]; SLC38A10 (IntAct/BioGRID) [PMID 30021884]; SLC5A5 (BioGRID) [PMID 31672844]; SLITRK2 (BioGRID) [PMID 33961781]; SNF8 (BioGRID) [PMID 33961781]; SNW1 (BioGRID) [PMID 33961781]; SNX27 (BioGRID) [PMID 28514442, 33961781]; SOD1 (BioGRID) [PMID 24981860]; SOD2 (BioGRID) [PMID 24981860]; SPNS3 (BioGRID) [PMID 33961781]; SRL (IntAct/BioGRID) [PMID 30021884]; SRRT (BioGRID) [PMID 33961781]; STAT5A (HPRD) [PMID 11997457]; STAU1 (BioGRID) [PMID 36232890]; STIM1 (IntAct) [PMID 32814053]; STK11 (BioGRID) [PMID 33961781]; STMN1 (BioGRID) [PMID 24981860]; SUGP1 (BioGRID) [PMID 22939629]; SUMO2 (BioGRID) [PMID 24981860]; SUZ12 (BioGRID) [PMID 24457600]; SYNE3 (BioGRID) [PMID 34079125]; TAGLN (BioGRID) [PMID 26344197].
PPIB interacts with TCTN1 (IntAct/BioGRID) [PMID 26638075]; TCTN3 (IntAct/BioGRID) [PMID 26638075]; TGOLN2 (BioGRID) [PMID 35696571]; TIMM10 (BioGRID) [PMID 33961781]; TIMM44 (BioGRID) [PMID 22939629]; TKT (BioGRID) [PMID 24981860]; TMBIM4 (IntAct/BioGRID) [PMID 17353931]; TMEM176B (BioGRID) [PMID 33961781]; TMEM237 (BioGRID) [PMID 26186194, 28514442, 33961781]; TMPO (BioGRID) [PMID 28902428]; TNIP2 (BioGRID) [PMID 27609421]; TOMM5 (IntAct/BioGRID) [PMID 30021884]; TP53 (BioGRID) [PMID 29876924]; TRAF1 (IntAct) [PMID 14743216]; TRAF6 (IntAct) [PMID 17353931]; TRDN (IntAct/BioGRID) [PMID 32296183]; TRIM24 (IntAct/BioGRID) [PMID 24981860]; TRIM37 (BioGRID) [PMID 33194618]; TRIM67 (BioGRID) [PMID 36215168]; TSGA13 (BioGRID) [PMID 26186194, 28514442, 33961781]; TTC9C (IntAct/BioGRID) [PMID 30021884]; TWF1 (BioGRID) [PMID 33961781]; TXNDC16 (IntAct/BioGRID) [PMID 22119785]; U2AF2 (BioGRID) [PMID 26641092]; UBL4A (BioGRID) [PMID 22939629].
PPIB interacts with UBQLN1 (IntAct/BioGRID) [PMID 25416956]; UBQLN2 (IntAct/BioGRID) [PMID 32296183]; UBQLN4 (IntAct/BioGRID/HPRD) [PMID 16713569]; UCHL3 (BioGRID) [PMID 26344197]; UCP2 (BioGRID) [PMID 26186194, 28514442, 33961781]; UFD1 (BioGRID) [PMID 35831314]; UQCRQ (BioGRID) [PMID 28514442, 33961781]; USB1 (BioGRID) [PMID 33961781]; USP21 (IntAct/BioGRID) [PMID 19615732]; USPL1 (BioGRID) [PMID 19615732]; VAPA (BioGRID) [PMID 34079125]; VAV1 (BioGRID) [PMID 32203420]; VCP (BioGRID) [PMID 35562734]; VHL (IntAct/BioGRID) [PMID 17353931]; VIRMA (BioGRID) [PMID 29507755]; VKORC1 (BioGRID) [PMID 21103663]; VPS37D (BioGRID) [PMID 33961781]; WDR48 (IntAct/BioGRID) [PMID 19615732]; WDR5 (BioGRID) [PMID 33022573]; WDR6 (BioGRID) [PMID 28514442, 33961781]; WDR76 (BioGRID) [PMID 25817432]; WWOX (IntAct/BioGRID) [PMID 24550385, 32814053]; WWP2 (BioGRID) [PMID 31048545]; XRCC1 (BioGRID) [PMID 27173435]; ZC3H11A (BioGRID) [PMID 22939629].
PPIB interacts with ZC3H18 (BioGRID) [PMID 29298432]; ZFP36L2 (BioGRID) [PMID 29449217]; ZMYND11 (IntAct/BioGRID) [PMID 30021884]; ZNF491 (BioGRID) [PMID 28514442, 33961781]; ZNF695 (BioGRID) [PMID 33961781]; ZRANB1 (BioGRID) [PMID 35944360]; ZYX (IntAct) [PMID 11423549].